PDZ domain binding
Drosophila melanogaster, Gene Ontology annotations

Binding to a PDZ domain of a protein, a domain found in diverse signaling proteins.

Identifier: GO:0030165
Synonyms: DHR-domain binding; GLGF-domain binding
Parent terms: is a protein domain specific binding
Aspect: molecular function
Evidence codes: IEA electronic annotation; IPI physical interaction; ISM sequence model; ISS sequence or structural similarity

Genes annotated directly (8):
- aPKC (atypical protein kinase C): enables, IPI with baz PMID:32084408
- CG4537 (uncharacterized protein): enables, ISS
- Desi (Desiccate): enables, ISM PMID:20937803
- fz2 (frizzled 2): enables, IPI with Grip PMID:16682643; IEA
- nkd (naked cuticle): enables, IPI with dsh PMID:11356022
- Pten (Phosphatase and tensin homolog): enables, ISS
- Rala (Ras-like protein A): enables, IPI with Magi PMID:14516694
- rst (roughest): enables, IPI with X11L PMID:16380111
